Factor: GABPB1 (GA binding protein transcription factor subunit beta 1)
Organism: Homo sapiens
Source: GTRD 20.06 (part 1 of 5)
Method: at least one ChIP-seq meta-cluster of the factor in the promoter, -1000 to +100 bp from the transcription start site

Bound genes (14624):
FASTK SHISA5 SCN1B RAMP1 TSACC CD33 TIMM29 ALG13 RBPJL ENSG00000237021 CETN2 C5orf24 TNFRSF1A PSMD7-DT PCDHGB1 SNURF ZNF500 PRELID2 LAMP2 H4C3 HELZ2 CCNT2 NAA15 RNVU1-6 ARPC1A
RNFT2 POLR2J4 ZFP69B SYT9 AMOTL2 POLM PDCD6IP AC243585.2 UEVLD TMEM223 DUS2 AC078846.1 CUL1 PSMD5 FAM171B SUPT5H ZNF778-DT ZNF8 ADAP2 SSBP4 SRSF2 ENSG00000185168 PPM1G COMT ENSG00000258376
CCNY CNIH2 AGK-DT RAB7A MTHFS USP42 XPOT DOCK7-DT IPPK AC005632.3 IRF2BPL PAOX NDUFA12 ENSG00000227540 AC022364.1 RPGRIP1L SDHD HSDL1 UQCRQ LINC00667 SH3D19 SH3RF2 MRPL17 SEMA3D PYURF
FAM8A1 TMCO6 ENSG00000274430 SURF4 WDR43 TBC1D17 ENSG00000226747 TRIAP1 TMEM41A LOC105372988 SDSL SEC13 STX5-DT ZNF767P BAIAP2L1 ROCK1 LIMA1 ENSG00000251161 ACYP2 ENSG00000234393 CABCOCO1 EIF2AK1 SLC35D2 ENSG00000277524 LUC7L2
LOC124900193 BIRC3 NEDD8-MDP1 ENSG00000231566 ELOC ERF ENSG00000230530 DHFR ENSG00000280187 CPLX3 SP6 RABIF ICE2 EP300 LRRC37A3 TMEM161B-DT THBS1 AC116025.2 MED9 ZBTB25 BNIP1 TSPAN4 PAM16 INKA2 LINC01639
KIAA1549 ENSG00000266149 SELENON ETV6 AC011468.5 DOCK8 AP000879.2 ARPIN-AP3S2 LRRFIP1 PTPRN COQ3 SHARPIN KCNT2 PRR7 ARHGEF25 SUGCT TOP2B FRS3 PRAG1 SYT14 IL1B KDM6B ZNF470 CLDND2 UHRF1
RIMKLB CLTA ENSG00000254554 TUBA4A MYO5C TSR1 ENSG00000245059 DENR SYNE1 RRAS ENSG00000279119 TUBB3 METTL21A EFNA4 ENSG00000224467 C1orf53 ECI2-DT RNA5SP242 OTUD6A TRAM1L1 EPB41L2 PCDH10 PARGP1 AGBL5-AS1 BAG1
CYB5A TLE4 GSX1 PLEKHN1 WASHC2FP AC026770.1 ZNF747-DT AC005082.1 PUSL1 ENSG00000236617 VPS11 CCDC85C MAML1 XPC ENSG00000279140 UBE2V1 MTMR3 RFX1 EML3 ENSG00000263809 CENATAC TEP1 HFE SEC24A RABL2A
TRIM65 RNASEK-C17orf49 GOT2 IQUB ARID5B POLR3B ELAVL1 AC002310.4 KCNJ4 RAD51 TOMM20L CTU2 VAPA RFC2 NOPCHAP1 NSUN3 CHMP3 HJURP SHLD2 NPL SCAMP4 DDX17 CNEP1R1 MYL5 AC017083.1
DHDDS C1RL MMACHC ZNF334 EXOC4 RNF13 ANKRD45 SLC66A2 RNU1-38P OTUB1 DARS1 QRSL1 FNBP4 MTM1 FUNDC1 SAT2 BYSL LOC101927896 JDP2 ZBTB26 ARSG GAS1RR MGAT5B MNX1 NUP214
USP2 AC010980.1 CLPP ENSG00000261094 CHCHD3 B3GNT5 ENSG00000231808 BORCS7 ENSG00000267059 TASOR2 TGFA LOXL1-AS1 TMEM254 ZNF516 ENSG00000249738 TXNL4A ZNF236-DT ENSG00000255145 TLE1-DT SH2D6 RARG PURA ING2-DT GMNC PRMT5
LINC00857 PDLIM5 ERG INTS3 ENSG00000283352 RPL27A SPSB1 INTS8 PDCD10 CENPW INTS12 RNF149 MEMO1P4 TBL3 LYRM1 TAB3 EMID1 OPLAH UBTD1 DYNC2I2 ASB8 DHRS11 PHOSPHO2 FKBP2 ENSG00000111671
MRPS12 RPL32P3 EXOSC10 EBF1 ENSG00000253213 STOML2 CBR4 CAGE1 RPS21-DT FOSL2 BMS1P4-AGAP5 CNOT11 ZC3H14 FBXO24 SKAP2 EHD2 SLC41A1 ENSG00000188002 ENSG00000259867 IDH1 ADGRL1-AS1 ENSG00000269026 ZNF133 ENSG00000226435 GGCT
SMAD2 PHACTR2 DMAC2 CHST9 ZNF347 ZKSCAN5 FUT1 LINC03143 BORA ANG ENSG00000267699 PDCD2 UQCC5 TENT2 PTPRU TMED8 ALG12 MCUB CEP20 CYB561A3 ANKRD42 GGPS1 SCO1 AC108488.1 SNORA24
AP2B1 CREB3 CCDC102A ZNF527 MGA GNPAT CLTC SNHG17 TMEM105 CDCA4 HMCN2 TXNDC16 ARL16 TASOR ELOVL2-AS1 PDCD6IPP2 CAB39L TXNDC9 ZNF576 C2CD2L UBL3 TTC23L-AS1 SUGT1 ENSG00000263212 PIGC
KLHL21 ENSG00000196096 ANKMY1 BUD23 STK24 SLC19A1 SNHG3 AC114956.3 UBE2J1 RHOBTB2-AS1 TEN1-CDK3 AL357314.1 ATP1B1 CASC9 ENSG00000280357 FAM24B TP53INP2 UNC13B PYCR3 SCAF11 RGL3 LBX2 SRCAP MRPL18 KIZ
LRFN2 LINC01056 ENSG00000282827 SLC25A17 CUL5 RNPEPL1 THRB INCENP BRIX1 ASIC3 SIRT6 CEPT1 SRF ZNF518A AL158211.3 ENSG00000270136 ORAI1 CNOT12 TXNDC15 Z95114.4 OS9 SOCS7 LOC124903639 AC083843.2 CYP2W1
ENSG00000280671 FBXL2 SDAD1 AL645608.8 ADSL ARL15 RANGAP1 TMEM237 GPD1 LMTK3 CCDC42 LINC02139 GABPB1 IDH3B FOXL2NB TARBP1 CDIPT PKIB EDEM3 IQGAP3 MZT2B XRCC6 FAM13A ENSG00000255835 USP14
WDR47 COX17 C10orf143 MRPS33 DIP2C DHRS7B FRMD3-AS1 RETREG3 ELN RNU6-728P HP1BP3 CPPED1 ANKRD10 ZNF236 ZNF542P BDNF-AS INTS5 MCPH1-DT CERK PTPRE ATP2B4 LIPH HSD11B1L DBI DGCR8
CHMP7 TTC28 METAP1 ZNG1E GDF9 MARCHF10 NR2C1 ZBTB41 ENSG00000272645 PEG3 RPL37A-DT KIAA1328 TMEM87A ENSG00000268163 EIF4EBP3 TNFSF4 NOTCH2NLA PHB2 VPS41 ENSG00000233203 SEC24C ZIM2-AS1 PPM1D BTK NIPAL2
PKP4-AS1 ABI2 CIMIP5 ANXA2R-AS1 RARA SEPTIN9 ZNF286A ENSG00000258728 HEXIM1 CEP41 PFKFB3-AS1 MAPK8 ZNF316 KCNK12 SLC43A2 EPRS1 SMTN ZNF781 ENSG00000228340 DPEP1 GLDC PSMA7 BMF FASTKD1 ENSG00000263405
LRPAP1 SGPP1 SETD4 MOB4 CHD4 LANCL1 SLC44A2 CORO1A GTF3C5 ENSG00000283627 SNORD54 HEMK2 MOSPD3 RNU12 UBFD1 IDH3G SSR1 ABCE1 SPIRE1 ZBTB39 Z99774.1 STXBP2 MRPL10 GTF2E1 KCTD13
TSLIG2 MRPL42P6 ENSG00000220804 YIPF6 PWWP2A BAZ1A-AS1 FAM174B LMX1B ENSG00000261611 CYP7B1 EPC1 STK32C NDUFS6 CUEDC1 TATDN1 RAD51-AS1 GNB2 ACAD10 TMEM109-DT CCND1 ZNF649 ELP3 ZBTB44-DT MAX WASL
CPSF4 ADAM11 CEP350 DNASE1L1 PEPD PER1 RAB35-AS1 FAM174A-DT ZMYND12 RUVBL2 NUDT8 LOC101929609 TPCN1 GFI1 FLJ38576 AP000769.2 DPH6 DPH1 PGAP4 CEP164 ENSG00000277112 ENSG00000268186 DNAJB5-DT TPH2 RN7SL525P
RBM8A PPP1R26 SLC43A1 RTF2 YARS1 IZUMO4 SPC24 RAN TAGLN2 TSTD3 ATAD3C TRIM9 C8orf82 ABCG5 LEPROT DOCK2 PTBP1 DYNC1LI1 ENSG00000279048 RBM26-AS1 USP10 LOC100287808 ADGRB2 ENSG00000230641 GPSM3
NRAV CYB561D2 SCAT1 VKORC1 RAB19 BRD1 ENSG00000224786 CCDC136 NAXD TMEM191C SLC9A8 RRS1-DT EIF4ENIF1 ENSG00000205534 UBE2G1 COL20A1 ZER1 AMN1-AS1 TUBB2A ATP5F1C RPL36 MLLT1 AL135905.1 CAP1 PRKD3-DT
MAIP1 PMVK MIRLET7I BTF3L4 ITPRIP HMGCL NKAPD1 TAS2R19 SPRYD4 ASCC1 NOL10 NDUFA7 KIAA1191 YIPF5 ABHD16B ENSG00000279283 PSMB9 DACH2 MAP3K9-DT FAAH2 LINC01750 USP31 LHX2 DYNLRB2 UBAC1
SHMT2 LIMK1 WDFY2 UBE2B AL008635.1 ENSG00000243810 ELOA-AS1 MTPN AP001625.2 ZNF48 TAP1 RPE RNU6ATAC MIR4512 DOLPP1 WDR45B ENSG00000120709 ENSG00000270607 BLOC1S2 NEMF ALAD SLC16A3 TMT1B PSRC1 BTBD16
ENSG00000264488 AK7 AC005785.1 PRKAR2A AHNAK CADM2 FAM187A INKA1 ZFP36L2 ASH1L DLG1 SLC25A23 MICU2 SEC24B-AS1 LRRC8A PITPNC1 SHH LINC02323 UBE2M CRYZL1 AC104564.4 MTRFR C11orf24 IVD FASTKD2
AC013451.2 RAB33B-AS1 ENSG00000279430 ENSG00000274760 PLEKHA2 TCEANC2 FGGY PRCD SKIL RPLP0 INHBE AL355314.1 SSX2IP IL32 UTP25 NCMAP TBCC ENSG00000239719 ZMYND19 ENSG00000229582 FBF1 WASHC5 EDEM1 POLR3A ENSG00000236053
DDX11 LINC02961 SHQ1 POFUT2 PSMD4 DELE1 AL365356.4 MOSPD1 PIGT SNRPC ARAP3 EMG1-1 COPS3 TMEM43 FAF2 TNFRSF14 PCCA LOC124901582 STAC3 SHROOM3 ENSG00000232903 FNTA POLE3 SAMD3 ENSG00000263917
ENO1-AS1 CBX6 HOXB3 MAF1 STK38L SSB COX5B SETD5 TSEN2 IFNAR1 RPL23 ZNF337 NEK1 CCNJ ENSG00000273340 AC022509.3 SUGT1P4-STRA6LP-CCDC180 ENSG00000260608 ENSG00000251604 SLC25A38 ZMYM6 ZCCHC7 CIAPIN1 EXD2 ENSG00000224680
DCUN1D5 F7 LOC400622 HBEGF SPTBN4 SRSF7 AIFM2 ENSG00000224505 HLA-A ATP2A2 AC015795.1 ENSG00000259687 QTGAL ENSG00000243300 AL592494.2 CASP6 ENSG00000228327 KLHL13 CEBPZ MPPE1 MIDN RRP8 HYAL2 EXOSC3 ALKBH4
VDR FAN1 PTER ZBTB35 STMN1 EXD1 AP001437.1 RPL26L1-AS1 MTF2 NUTM2B-AS1 RCL1 LRRC45 CNIH4 ENSG00000260714 NAMPT UNC119B TPPP RPL26 DDX3Y SNHG31 PCDHGB7 ACOT7 AC106886.3 ERCC6L ABCC6P2
RNF103-CHMP3 LONRF2P1 ELMO2 ARL8B TAX1BP1 AKIP1 DYRK3 TK1 RASA2 COPS2 N4BP2 GDAP1 ANKH CXorf58 RABGAP1L CXCL8 LITAF RBMX2 SYF2 ENSG00000226964 ELL VMAC STRIP1 RHBDD2 PEBP1
AP3S1 YPEL3 MAEA ARHGEF12 SNORA57 TGFBR2 ARIH1 PPP1R35-AS1 ACBD3 DNAAF6 CAPN12 ENSG00000280890 ZSCAN5A AC012485.1 F8 MAT2A MZF1 TTC39B KRR1 WDR5B LINC02609 MDC1 TSSC4 PLIN5 ZIK1
NKX2-1 AL445685.1 NAV2 ADNP NCAM2 TRIP4 COL6A4P1 ADGRB1 GRPEL1 ENSG00000224093 CD83 PPARA MTUS2 PAXBP1-AS1 MYH9 ENSG00000273015 GNAS ERGIC1 RBM34 ENSG00000186301 OTOP2 NFYA ENSG00000204860 MYLK NDUFB10
PWP2 FOXRED2 LCK ISY1 PLSCR1 LINC02572 CC2D1B HPN ENO3 YWHAH WDR81 NR1H3 TOR1AIP1 CCZ1 UBB KBTBD2 CDCA8 ENSG00000258655 AC016027.1 TMC4 RBCK1 PINK1 GPRC5B NRSN2 ZNF564
KHK PIK3C2B UXT DORIP1 AL353732.1 CDC20-DT ENSG00000259346 IFRD1 AC048341.2 NR2F1 LINC00853 ZNF528-AS1 CPLANE2 LHFPL5 CD55 SELENOOLP RASL11A TRIT1 LENG8 ENSG00000253133 RNVU1-4 XPO4 MLEC TRMT10C PEX11A
CPEB2-DT IFT140 LSM5 ASXL3 CDC23 REX1BD SNX4 URGCP LACTB TIMCC FBH1 LOC124904634 SNRPN FDXR STXBP1 RPS4X AP002433.1 DYRK4 GZF1 RRM2 BST1 ENSG00000258677 MC5R TACC3 MT1E
GIT2 AC008897.2 UBOX5 MBOAT4 CRYZL2P-SEC16B PARP9 MHENCR CYP4V2 SDHAF3 SRRM5 SSU72-AS1 ENSG00000278200 SDCCAG8 ZYG11A SRSF9 U8 TRCR1 MEIS3 AL359397.1 CCDC63 ESCO2 AZIN1 PER2 TIGD1 CKS2
ODR4 SUPT20H CLCN7 FAM174C ENSG00000233255 RPLP2 ENSG00000265451 SMAP1 LRP5L EEFSEC ARAP1 SMU1 CEP131 WNK1 ENSG00000227370 HLTF ENSG00000224647 NME1 CCDC91 ADCK5 ENSG00000226912 NAA80 CUEDC2 AC138512.1 ZSCAN5A-AS1
MFN1 BAG4 TLR9 SAMM50 LINC01775 ENSG00000271119 COX14 C6orf52 KIAA0930 FOXO3 EIF5A ZNF691-DT ZNF75D SNORD45C SLC35H1 FMNL2 BBOF1 DNAJC21 GPSM1 LINC02739 EEIG2 DTNA MCM10 SCUBE1 MIR320A
TMED2 MEAF6 SUB1 TRAF7 ZFPM1 CRIPT RPL32 FBRS ALDH1B1 SH3BGR ENSG00000215464 CLPSL2 KLHDC8A SF3B6 ITSN2 ENSG00000237126 RIN1 ATP6AP2 NFKBIZ PDK2 CTPS2 PPP4C CEP290 L3MBTL3 CLK2
RPL17 CLK1 ENSG00000251363 MTIF2 MIR193A LINC01962 UQCC4 RAB14 PLS1 WSCD1 WDR27 ENSG00000228624 COMMD6 AC087289.2 SRSF4 ENSG00000278013 TICAM1 TMCC2 FURIN RBBP4 EXOSC7 MATK SCARF2 TWNK LRRC2
ANGPTL2 ENSG00000281501 METTL25 PSTPIP1 ALG11 NAGA SMC5 ENSG00000225513 ZSWIM7 MRPS34 ATF2 PLEKHO2 MIR6821 AARS2 ANKZF1 ENSG00000258465 DHRS4-AS1 DDX46 FLOT2 HNRNPD TSEN15 NMNAT3 ENSG00000234352 ENSG00000273472 LOC105369885
PPFIBP1 EIF3B MIR4664 PIGK DUSP1 ENSG00000249264 KCTD20 DHX33 GLCCI1 HEXA DERA ENSG00000258311 ITSN1 SYNJ2BP-COX16 MYG1 TRMT10A TRIO URM1 RN7SKP92 IER2 UMAD1 ZNF429 CRISPLD1 GALK2 UNC50
S100P MAN1A2 C11orf52 CEP63 BAG3 ZNF800 RCC2 ZSCAN9 XRN2 SAC3D1 TET3 POLR3C ATG16L1 DTD1 ZNF277 LINC01275 AL672277.1 TEPSIN ZNF680 COX10 RECQL4 ENSG00000259409 TNRC18 C12orf43 TIMM13
AC074032.1 ATP6V0D1 GNAL ENSG00000267629 MMP16 HNF4G CRCP DCAF15 LINC01116 NQO2 ZNF615 BPTF ASAP1 ZNF497 CBR1 FGFR1 ENSG00000254678 GEN1 ENSG00000151327 HMMR ENSG00000188185 MIR4530 TAF1 ECPAS ZNF239
ERLEC1 FBXO43 AAMP ZCCHC2 IL5RA METTL8 PTRH2 SUGT1P4-STRA6LP ENSG00000223508 ENSG00000279068 ENSG00000230124 ST20 AL513165.1 SHANK2 SNORD55 AC090115.1 CYP2D6 PRDM2 RAD18 ZNF84-DT PSEN1 SLC25A5 C16orf95 TIRAP SESTD1
LINC03064 LINC02550 MARK2 DLG5 ASNSD1 KCNJ2-AS1 AL031665.2 UBE2G2 SPPL2A ENSG00000267001 ENSG00000277553 MFF MGST2 EDF1 RNA5SP146 ZFP30 SLTM PDLIM2 ANO7 QSER1 RALGAPA1 HBS1L AL359258.1 DBF4B NDEL1
UQCC6 TUFM CEP192 FAM227A GPR137C PPIE AL358473.1 ALKBH6 ZNF219 RMND5A ENSG00000237301 SENP8 ENSG00000237580 FBL BRK1 TUT7 ABLIM2 RAB40C KDM4A RSPH14 E2F8 TAFA2 LSM1 ENSG00000231856 POLQ
KCTD9 DNAH11 BAZ2A LRRC37A6P ENSG00000233396 AL732314.6 KPNA1 KDM7A GARRE1 FZD6 IDI1 DNAJC25 ZHX3 BCAR3 ENSG00000259577 ABT1 FCGR2A YPEL1 C11orf65 SLAIN2 HMSD ZNF182 LETM1 TMUB1 MEF2A
ZNF850 COQ6 CA13 MRPL11 MARCHF7 KMT2C DIS3L ENSG00000233684 FAM241B AC091212.1 KATNB1 HSD17B10 HDAC11-AS1 ASAH2B ALG2 MPZL1 SPCS2 ESYT3 RAP2B ENSG00000259699 CEP250 POLB IYD NFYB AL356108.1
ERICH5 ENSG00000272822 RRS1 RALB LRRC8C-DT TRIR PNMA2 C1orf74 DNAJC3-DT ENSG00000278952 ANTKMT ENSG00000271918 WRN MARCHF5 MYRIP ENSG00000271938 LYSMD4 HAUS8 ENSG00000251553 ENSG00000227014 ZEB1-AS1 DHX9 MLNR USP2-AS1 KLF2P2
PEX11G RXYLT1 MAPK13 ZNF121 SPRY2 NEGR1 ZGPAT MED24 ENSG00000256861 ZNF687 AC022098.4 ARFRP1 ANKRD6 GCFC2 DGKQ UGCG RERE ITGA7 AC087752.3 SLC35C1 SEC11A CNOT4 FBXO5 LRRK2 SRPRB
FSIP1 CFAP184 RUSF1 GSTO1 RIMKLA LGR5 GTF2F1 AMBRA1 C1S ENSG00000258704 TENT5C-DT NSMCE1-DT ENSG00000266865 MCRIP1 CADM4 EPAS1 TMEM145 WDR41 HPS5 SLC12A9 ATG101 KRI1 FAM86KP IL17D PRKAA2
ENSG00000182057 ANKRD20A3P E2F4 KANK3 RELL2 XKR6 TRIM52 AIFM3 BMP6 NOMO3 MTMR10 ENSG00000231909 CAPN10 MICA SRGAP2C KTN1-AS1 CLPTM1L MED30 ENSG00000224963 ZNF773 MIR3613 PPCDC VAC14 ARMC7 AC135178.4
EPOR KRCC1 ENSG00000279212 SLC38A5 DENND6A-DT AL353708.1 LRRC28 ADGRG6 SNRPB2 GATA6-AS1 DYNC1I1 MIR4754 NOP56 ENSG00000279619 AC090229.1 GLOD4 SLC24A1 ZNF606 COMMD10 UHMK1 DDX50 SPATS2 ENSG00000214826 ENSG00000279539 DIPK1A
TMEM60 HDAC2 ADD1 AL355472.2 NXN CAPN1 ENSG00000225506 PARL DUS4L KLHL28 NAE1 SLC25A37 INO80C ENSG00000265818 SLC25A19 MUTYH STK4 ZHX1-C8orf76 RPA3 HEXD SLC30A9 GLUD2 LOC101928796 COBL SMG1P5
ZFAND6 LOC124900192 ENSG00000260342 UBE2A LINC02008 RPL23P8 AC131235.3 CSE1L-DT VPS16 AC137630.3 C2CD4A TMEM115 MIR153-1 ENSG00000272562 NDUFS1 CLASP2 XKR4-AS1 ZZZ3 H2AC20 TRMT44 ITFG2 ENSG00000274259 XTBD1 TMEM185B AC093424.1
PHLDA3 UNC45A ATXN10 ZNF77 SYNCRIP ENSG00000261242 CCDC102B SPAG8 ENSG00000223653 MTCH2 NFYC FAM47E KCNS1 DDA1 YY1 ZNG1A JOSD1 TXN2 ENPP1 MIR100HG CLN3 PPP2CA LMX1B-DT GPN3 PPP1R37
MORN4 CDK2 IL5 AC108868.2 AL139161.1 C1GALT1C1 FKBP3 ENSG00000224311 TTI1 IGFBP5 MARCHF6-DT MRPL52 CPSF7 RHOJ VPS13A ENSG00000166848 ENSG00000281126 TMEM79 GNAQ KDELR2 KLF7 ATP11A-AS1 PIGM ARRDC3 LIX1L-AS1
PIK3IP1 CDV3 ENSG00000250162 MEX3A TDRD6 PRMT1 ZNF619 KCNB1 LINC00334 CAMTA1 GPALPP1 ZNF266 ATG16L2 CATSPERE ATP2B1 EEF1AKMT3 CCT6P1 SHPK RASAL2 ARHGEF1 AKAP7 TDRD6-AS1 PPM1A ZNF555 GCAT
CFAP68 NCOA2 RB1CC1 RNF214 ENSG00000279491 SERINC4 EHD3 MYHAS CTU1 TLX2 ENSG00000258101 SAXO6 AC073896.4 MICB PHF2 HSPA5 FBXL8 CHCT1 CCDC90B SNAPC2 GTF2H4 APOLTP DPH2 ZNF335 TYSND1
ETNK1-DT NR2F6 TMEM38A ATG13 ENSG00000267852 KCMF1 BRPF3 ARHGAP22 DNAJB2 ZNF443 RNASE4 LDLRAD4 PRPF18 MAP4K5 DNAI4 RFX3 SF1 CC2D1A CD320 GPER1 SBDS ENSG00000257252 LAMB2 ENSG00000219391 AL137802.2
LOC101929566 API5 PPT2-EGFL8 PRR3 DRC4 EME2 MIXL1 CISH VPS25 ENSG00000259349 AK3 LRRC8C IQSEC1 ZBTB40 PSMG3 SLC20A1 MUL1 ENSG00000115239 CACUL1 SNORD3G PJA2 AL136172.1 SDHAF1 ENSG00000235237 MIR3928
SNX33 LINC02454 TNFSF9 ZFP37 ENSG00000261514 DAPK1 MKRN2 CABLES2 UTP11 ARVCF WDFY3 PAPSS1 H4C16 OSBP2 CYP19A1 PSME3 SNORA16A THADA LOC122526780 LHFPL4 PITPNB MGMT ILK KIF5B KIRREL3
AC004825.2 ENSG00000268364 ATF7 SACM1L MAFA CENPS-CORT IGSF9B AC067930.1 ZNF582-DT ENSG00000225138 OBSL1 CNTD1 BMS1 ENSG00000264920 ZNF101 TESMIN MTSS1 ZNF551 LINC01399 RPAP2 ESR2 WFDC2 MED1 TMEM263-DT VPS28
PPP1R15A POLR2B COL19A1 SNORD2 NIPSNAP2 FGF14-AS2 ENSG00000275395 ENSG00000270673 CDC16 SDHAP1 ODAD1 USP36 C2CD2 TEX38 ARF1 TUBGCP6 ENSG00000235159 VLDLR-AS1 NANP LINC00261 LINC01287 SKP1 CENPU RAPH1 TMEM45A
RACK1 MRPL36 RNF113A MARCHF4 CDC42BPG INPP5D KLHDC8B SLC25A47 LOC124904154 ENSG00000273154 CPEB2 COPS9 NSMAF SPATA20 TTC9B TAP2 MIR924HG TFB1M PIP4K2A PABIR3 BLOC1S1 ABCC11 KLF2 MAGEB6 KDM4D
USP16 LMF1 RNF150 MLXIP RNH1 ENSG00000259595 ANGEL2 TEX261 SLC38A2-AS1 AC104187.1 SDCBP ENSG00000253893 HAUS1 TCIRG1 AC015849.2 ZNF566 CNPPD1 TAX1BP3 LINC01144 PIGX HERPUD2-AS1 SPRING1 H2AC21 ENSG00000253428 INAFM1
FRG1JP PCDHB16 VASH1 USF2 USP28 COX7B2 DUT MYDGF ENSG00000158747 TMF1 KDM5C PCGF3 AC025766.1 LRRC8D TFG P3H1 MST1L SLIT3 LSM11 ACSL5 PRRC2A EIF3A RAD54L POLR1F RANBP3
ANKAR RPL4 SYNRG ENSG00000262099 CALB1 FGFRL1 CD6 TIAL1 ECI2 COMMD1 TIGIT ADNP-AS1 SPATA6L ADO SMYD5 ENSG00000248925 GRK3 RUBCN ABHD13 TIMMDC1 FIRRE PSAT1 GPRIN1 GANC PLEKHF2
ENSG00000280035 TLCD5 LOC124904072 TWSG1 RCOR3 ENSG00000238166 RNA5SP284 PDK3 KBTBD11-OT1 ENSG00000268790 RGMB RTL10 ZNF398 ENSG00000236200 SYCE1L ENSG00000171570 TCP1 BRD2 AGO3 VAT1 ENSG00000145979 LINC00929 SGPL1 ASB6 MBTPS2
FZD9 FMO4 ATE1 PPP6R1 ENSG00000261202 LONRF1 RPS20 CSNK1A1 ENSG00000225914 PDZD11 EIF2AK3 SSR4 LINC02980 C5orf63 KCTD21 SRA1 ALKBH3-AS1 HTATIP2 PEF1 SMG8 VEZT TTC39A STARD10 ORC3 ANKIB1
PHF8 DHX15 RBM18 RBX1 MED8 UBE2Q2 UBR4 ENSG00000253917 RPS16 ANKRD37 ARRDC4 H2BC21 ENSG00000237268 METTL14-DT CFAP69 ADM2 ENSG00000228144 EMC4 DDX11L5 TOP1MT UBXN1 SPG21 SAFB2 STYXL1 AC117394.2
TUBGCP5 TEX10 ENSG00000251333 ENSG00000260352 MCM8-AS1 ATP11A AC005972.3 SGO2 SIK3 OXLD1 AXIN1 ZDHHC4 FAM217B ENSG00000227589 SBK1 IFT74 NUDT6 MRPL22 AC010198.1 H2AZ2-DT FEN1 DAP3 ENSG00000239969 AL162258.2 ENSG00000228816
FSD1 MATN1-AS1 HPSE MYO1C RBMXL1 LOC102723831 SIVA1 MED15P9 DUSP4 ENSG00000260170 AL109811.4 ZNF701 EPB41L5 C9orf40 SYN3 INPP5F DNAJB13 KANK2 RFX5 GPHRA RBM48 CLK3 BOLA3 LINC01315 SELENOT
DDB2 CKAP2-DT ENSG00000271022 GFUS TSEN54 TMC8 SIGLEC7 ENSG00000231513 MYO1D AC025465.1 ENSG00000242198 ABHD16A CPE CCDC122 ENSG00000261215 ZCRB1 AGFG2 EDEM2 UBE4A PRADC1 ENSG00000261485 CDC45 UTP4 FBXW9 PYGL
MAF PLA2G4E-AS1 FOXA3 FRG1-DT AGPAT3 RPS6KB2 ARF6 ZNF460 FABP5P3 THOP1 AL353801.3 RBM23 MTDH HGS WDR45 MAP2K6 ZNF630 SCYL2 ZNF668 LAMTOR4 RPL4P6 LSM8 SHC1 ABRAXAS1 LYN
HOXA9 SLC35B3 TEKT1 RNA5SP283 TPRKB LOC124905134 CCER1 THBS4 MAGI1-IT1 ZNF225 ARHGEF37 PCSK6-AS1 HCFC1R1 GOLGA7 GFM2 ENSG00000273674 AL451085.1 TACC1 FASN TUT1 ATPSCKMT FAM120C LNX2 ENSG00000250760 ENSG00000260249
ILF3-DT ZPLD2P CTDP1 EPPK1 LOC100420879 ENSG00000257512 ENSG00000236894 HAPSTR1 FAM86B3P PREPL ENSG00000215154 ZNF233 TIMM17A IMMP2L ENSG00000272853 LINS1 SACK1D MYOM2 ZNF599 KCTD6 AGO1 NFS1 ENSG00000260657 ZFR FAAP20
F2 CHCHD4 GAPVD1 AURKA SPRED1 TRIM26 HES6 AC010487.3 MIR3142HG SYDE2 ZFAND3 GOLT1B PCBP2 PKM NRDC KIAA0825 MTUS1-DT DNTTIP1 ENSG00000254244 HDAC11 EEF1A1P23 ENSG00000196295 SHCBP1 PACRGL ZNF66
BRF1 ENSG00000254481 ARHGAP11A LINC01565 ENSG00000204121 MAN2A1 UGDH-AS1 ENSG00000224043 AC018653.1 LOC124900275 AC068473.5 CKMT2-AS1 LOC124900637 ATP8A1 AC092720.1 KCNK4-CATSPERZ DEPDC7 CCDC124 ARMCX2 SDE2 LARP1 NSUN5P2 ENSG00000280916 FXN PSMD3
RPL39 METTL23 DPH5-DT ATL2 SLC7A7 ENSG00000271538 GSAP ENSG00000100101 HACL1 THUMPD3 ENSG00000261761 PTDSS1 AP3D1 HCFC2 RIC8A CRY1 EEF2K RFESD SCN8A ATP5MG ARHGEF16 COX8A UBE2F MAP3K11 GBX2
FAH ENSG00000274647 ATXN2 LINC01089 ENSG00000215878 MORC2 RNF11 PID1 NIBAN3 HUS1 ABCD4 IRGQ MADCAM1 DPY30 TRAPPC4 COL26A1 SORL1 LRP12 ZNF3 ENSG00000230142 ARMC12 LOC124904917 BKGD GFPT1 SYT13
LINC03126 WHRN TRMT11 FAM174A CANT1 AC068724.1 HSPA1B CD99 ENSG00000231703 UBXN8 SDHC HOXB6 ENSG00000259467 HILPDA-AS1 CCDC28A-AS1 TMEM51 STIP1 ENSG00000235685 PITPNM1 PRDX3 MAGEB16 TMEM59 ZWILCH ENSG00000246250 GALM
PIEZO1 HINFP PTCD2 TAF7 ARFGAP3 TIMM44 EIF6 ENSG00000229388 LINC00477 SNX13 MUS81 ZBTB34 ZNF391 ELL3 ENSG00000255198 STAT5B NFKB2 NR1D1 TTC21B TCTN2 ENSG00000251583 CCDC68 CALU ATF4 HDAC3
EP400P1 ZNF678 PSMC2 FGF14-IT1 TRMT112 GRAMD1C UBR2 MCAM AC103952.1 MAP4 REXO4 ENSG00000271380 RNASEH2A KRABD4 MICAL3 AC091965.1 SAP18 AL355001.2 CCDC92 BSCL2 SLC16A10 ETV2 VN1R13P CASP7 ACBD5
LSM14A TNFRSF10B ENSG00000226200 TMEM256 DTNB CD27-AS1 ZNG1B RIDA NPHP3-AS1 NEK7 ZNF483 SCGN USP1 CLCN6 SPTLC1 AIRIM TMEM218 CYP4F11 LINC01780 IL11RA TMSB10 BRCA1 ANKRD44 MAGT1 PLEKHJ1
SRP9 PEX39 MIR1302-3 ITFG1 MRPL54 HSPBP1 PHLDB3 AC005609.2 BEST3 ENSG00000272994 RC3H1 FRMD4A NDUFA9 CEP44 BLOC1S4 AC011445.2 UBE2F-SCLY HEXIM2 CTDNEP1 SRARP AC092944.1 C1orf198 ZW10 ZC3H13 MBTPS1
PDLIM1 UBE2D1 AC012358.3 ENSG00000259347 FBXO38 PTS FXR2 ROR1 CDC42EP1 BIN1 SMARCD1 AP005203.1 UQCRC1 PIGU PORCN-DT CDK5R2 DEPTOR CNPY4 ENSG00000269749 ENO2 BICRA-AS2 KIFC1 CCDC150 TXNRD3 LINC00528
MRPL41 RFWD3 ZNF674-AS1 FZD1 BARD1 CHPT1 LOC124903852 SMG1P1 CARD8 ABLIM3 IL40 TRAF3IP2 AAK1 TERF1 PNISR TMEM50B ENSG00000279613 THPO STX4 ODAD3 ADHFE1 SEPHS1 GEMIN6 TAF1A ENSG00000223478
ATXN7L3-AS1 AGAP3 REL-DT KICS2 AC104506.1 ENSG00000225730 ENSG00000260678 RNF222 TCOF1 CROCC MRPS24 SECISBP2L ENSG00000278962 FN3KRP TFIP11 C1QTNF2 HS3ST3B1 ENSG00000255234 LINC02777 YIPF1 ARMCX3 TMEM177 SHROOM1 ERP29 ENSG00000280233
RNF8 RNU6-92P RPL13P5 TFPI LSS ADCY6-DT FANCB C6orf62 LAMTOR1 NPHP4 PET117 SRRM2 ENSG00000279063 CEP128 POP5 HIP1R RNF14P2 ENSG00000255513 GCC2-AS1 PRKCG SLC4A1AP UBE3C BTBD19 CDC25A ZNF501
UCN2 MSTO1 HNRNPR SMIM2-AS1 FERMT1 EPS15 GPR4 CDK2AP2 CYLD ENSG00000218027 ATP5PO DBF4 RAB30-DT CDKN2B-AS1 RPS19 PRPF39 COPS7A TMEM59L TIMM10 APMAP ZNF385A DAB2IP ATRAID LOC124904695 AC027644.3
ENSG00000275944 SLC50A1 PIP4K2C BNIP2 AC133919.2 SH3PXD2B LONP2 ZNF44 POMP SP1 ENSG00000259054 MYORG ENSG00000275294 ZNF485 RN7SL88P MIR933 RAD9B TRIML2 ZNF84 ZNF492 GAR1 ENSG00000230695 SVBP RGS17 NOSIP
CISD3 AL157813.1 MAP9 RAB4A-AS1 PRAME LINC00937 PAX6 IL17RD PPWD1 NOP16 TANGO2 SCRIB FOXA1 TRIM59 HTR7 RP9 FAM111A PTPN21 CLASP1 TSHZ1 SNAPC1 MICALL1 MARCHF6 MAN2A2 GPATCH4
MALT1 HOMER2 CRTC1 AMBP SLC4A8 DDIT4 GALNS SLC25A1 SREK1 ZNF439 C1orf167 BMS1P4 RABL3 ELMOD2 FAM133A ZNF544 GCN1 PIK3C2A CCDC106 MAGEA8 NT5DC2 PDE11A CBX4 RPL36A ENSG00000188223
PRDM1 ENSG00000215440 HEYL CKMT2 RBM27 MCL1 ANKRD40 ENSG00000272145 SULT1A2 ACSBG1 PRPF38A ANKHD1-EIF4EBP3 ANKRD46 MIR210 ENSG00000248278 MANEAL STT3B MPP1 ENSG00000174840 SEPTIN1 ARID1A NABP2 CLHC1 MFSD2A C1orf52
KLHL12 MYD88 DYRK1A CALCA ACSF3 RBM38 NDUFA13 TPM1 PRDM16 SUSD6 AUNIP HNRNPDL RNF167 EFCAB14 BAP1 U2SURP-AS1 MBD4 SAMD12 RPL21P21 ENSG00000263307 PSMD13 TTC38 MMP23B ENSG00000197943 ANKRD65
PPAN ENSG00000258457 NUDT16L1 PLEKHA5 RRP1B ENSG00000256646 SMIM19 RNF220 SURF1 ADAMTS1 NKAIN4 RUSF1-DT LOC100422497 GIPC1 COX6B1 PIH1D1 MED26 PPM1H CCNO-DT ENSG00000273537 MAPRE1 UQCRC2 CLIC4 FBXO34-AS1 HISLA
MIEN1 PLTP ZNHIT1 PCDHB13 SZT2 RBM12B ZRANB2 CFAP20 ENSG00000271443 MPHOSPH6 NEO1 CYBA EHHADH RNU6-8 PLPP1 SPATA4 KCNE3 ENSG00000228903 C8orf76 MICU1 RINL REEP5 KCNC4-DT ARMCX5-GPRASP2 TMEM102
POLR2I KLK6 NUDT22 HSD17B4 SEC14L5 MLXIPL ZFP69 HHEX TDP1 SCMH1-DT NEIL2 TDRKH ZNF217 GATA2 FANCI BCAT1 TOMM6 RANBP6 NME6 FMR1 BRAT1 MTARC1 VRTN COG7 GET1
MIDEAS-AS1 LYPLA2 KRT8P12 ETNK1 ENSG00000280400 NSUN2 AP001363.2 SNHG4 IVNS1ABP TMPOP2 S100PBP SH3BGRL2 RPS17 PRPSAP2 PPP1R3C ICAM1 CADM1 SLC35A2 PSAP AL513320.1 LACTB2-AS1 GINS3 ZNF85 ZNF580 AC120498.9
MIOS SSU72 TJP2 MYO1E FADS6 FADD PGM2 GPR107 JARID2 ALKBH2 RGMB-AS1 MRPL37 MAP3K4 AC020978.4 SLC4A11 KLHL24 KBTBD7 UQCR10 LINC01276 ENY2 KHSRP C4orf33 FBXL12 SAMD13 HOOK1
MIR9-3HG ITPR1-DT DEF8 PRRC2C SEPTIN2 ZC3H12C SPATA18 ENSG00000229862 TXNDC5 AC211476.2 HTRA2 GPS2 USP8 RORC HIGD2B AC090527.3 RABGAP1L-DT SDHAP4 PTGES2-DT GJC2 INTS11 SPATA2L TZMP1 ANKRD16 ZNF682
DHRS3 MEA1 TPD52L3 FLYWCH1 POM121 GID4 POLD3 GHRHR TAF9 ATP6V1G1 TRPM4 DUSP18 STAG3L5P BBS9 MRPS10 FBXO34 FLT3 AGPAT1 ZNF155 HACL2 TECPR2 ZNHIT3 ENSG00000272710 WDR55 PRKCH
FAM151B-DT NELFE NUP210 RRP12 USP13 AC004839.2 MAPK1 LOC105372295 TMEM272 ENSG00000256925 GLTPD2 MIR770 ANXA4 WNT6 ABCA7 ATAD3A REV1 DENND4A GRM8 IGLV6-57 ENSG00000279257 GRIPAP1 ZNF784 ENSG00000267228 TUBB
FLJ30679 TOMM40L L2HGDH DAGLA PPARG ENSG00000244153 TRIB1 CAPN15 SLC35A4 ENSG00000244879 TWF2-DT TSPAN17 XPNPEP3 VEGFC AC010319.3 ENSG00000235151 ABL1 HRAS CHD3 GIPC2 ACVR1 ACSL6 HADHB CCDC57 ENSG00000250061
PRKDC ZNF543 SLC25A35 ENSG00000250999 ZNF461 NBPF12 ENSG00000255104 SDHAF2 ZFAND2A AL161772.1 ANGPTL8 STUB1-DT SIAE AC004771.4 AC105219.2 VPS37C CEBPA ENSG00000265888 CFL1 AC005906.2 RNA5SP243 GOLT1A HMGN3 MACIR ATP9B
SND1 DDX24 AL022157.1 GOLGA5 MRE11 ITGB8-AS1 TENT5C BBC3 ZNF641 KLRG1 ZSWIM4 PHLDB2 N4BP2L1 IQCK ENSG00000272894 MPZL3 TTC14 ENSG00000253720 TLN2 PGBD1 RSRP1 MIR5093 ZKSCAN7 MRPL20-AS1 KLHL22
ENSG00000256720 IRF3 NPRL3 POLR1A RAB35 YY1AP1 KIF13B AL390294.1 FHAD1 FAIM ARHGEF28 NUP54 NDUFS4 ENSG00000243479 VPS26C CYB5R1 RGL2 SLC12A1 SIRT2 DPP9 WDR82 TRUB1 RAD1 DENND6B FAM117A
RAB18 DDOST SMURF2 EIF4EBP2 ENSG00000255292 CYTH3 CORO2A IGDCC3 UBN1 JPX ENSG00000259641 DDX11L10 ADGRB3 MYH10 DAZAP2 NAA60 SNAPC3 ORMDL2 ICMT-DT PRKX ATF5 AL391262.1 SNRPE FIBCD1 GRK6
PAXIP1 ZNF611 B3GNT3 ENSG00000259843 MYO1B ENSG00000272869 PNN ARHGEF18 ANAPC15 ENSG00000197182 AAMDC GPANK1 ENSG00000212127 ENSG00000258168 RBBP7 ENSG00000234350 HDIP1 ITGB1-DT TMEM184C TRIM44 KPTN DNMT3A ENSG00000269473 TAF9B SH3BP1
PUDP FAM149B1 ENSG00000256742 ENSG00000259609 KTN1 TREM1 HMOX2 SLC6A11 AC008608.2 ZNF596 LRFN5 SS18L1 LINC01124 EPS8L2 SNRPA TTC14-DT MIS18A PGK2 KTI12 SMAD5 LINC02458 LNP1 MTMR12 ENSG00000248101 ZBTB4
